solute:sodium symporter activity
Sus scrofa, Gene Ontology annotations

Enables the transfer of a solute or solutes from one side of a membrane to the other according to the reaction: solute(out) + Na+(out) = solute(in) + Na+(in).

Identifier: GO:0015370
Parent terms: is a sodium ion transmembrane transporter activity; is a solute:monoatomic cation symporter activity
Child terms with annotated genes: amino acid:sodium symporter activity (19); neurotransmitter:sodium symporter activity (1); organic acid:sodium symporter activity (29); myo-inositol:sodium symporter activity (1); D-glucose:sodium symporter activity (5); nucleoside:sodium symporter activity (3); sodium:phosphate symporter activity (5); sodium:bicarbonate symporter activity (5); sodium-dependent multivitamin transmembrane transporter activity (1); potassium:sodium symporter activity (3); galactose:sodium symporter activity (1); monoatomic anion:sodium symporter activity (15); sodium:sulfate symporter activity (1); purine-specific nucleoside:sodium symporter activity (1); lysophospholipid:sodium symporter activity (2); mannose:sodium symporter activity (1); fructose:sodium symporter activity (1)
Aspect: molecular function
Evidence codes: IEA electronic annotation

Genes annotated directly: enables, IEA (8):
SLC13A1, SLC13A2, SLC13A3, SLC13A4, SLC13A5, SLC5A10, SLC5A9, SLC6A20

Further genes annotated to more specific terms (57):
- MFSD2A (MFSD2 lysolipid transporter A, lysophospholipid)
- SLC10A1 (solute carrier family 10 member 1)
- SLC10A2 (solute carrier family 10 member 2)
- SLC10A3 (solute carrier family 10 member 3)
- SLC10A4 (solute carrier family 10 member 4)
- SLC10A6 (solute carrier family 10 member 6)
- SLC12A1 (solute carrier family 12 member 1)
- SLC12A2 (solute carrier family 12 member 2)
- SLC12A3 (solute carrier family 12 member 3)
- SLC17A8 (solute carrier family 17 member 8)
- SLC18A1 (solute carrier family 18 member A1)
- SLC18A2 (solute carrier family 18 member A2)
- SLC1A1 (solute carrier family 1 member 1)
- SLC1A2 (solute carrier family 1 member 2)
- SLC1A3 (solute carrier family 1 member 3)
- SLC1A6 (solute carrier family 1 member 6)
- SLC1A7 (solute carrier family 1 member 7)
- SLC20A2 (solute carrier family 20 member 2)
- SLC23A1 (solute carrier family 23 member 1)
- SLC23A2 (solute carrier family 23 member 2)
- SLC28A1 (solute carrier family 28 member 1)
- SLC28A2 (solute carrier family 28 member 2)
- SLC28A3 (solute carrier family 28 member 3)
- SLC34A1 (solute carrier family 34 member 1)
- SLC34A2 (solute carrier family 34 member 2)
- SLC34A3 (solute carrier family 34 member 3)
- SLC38A2 (solute carrier family 38 member 2)
- SLC38A7 (solute carrier family 38 member 7)
- SLC4A10 (solute carrier family 4 member 10)
- SLC4A4 (solute carrier family 4 member 4)
- SLC4A7 (solute carrier family 4 member 7)
- SLC4A8 (solute carrier family 4 member 8)
- SLC4A9 (solute carrier family 4 member 9)
- SLC5A1 (solute carrier family 5 member 1)
- SLC5A11 (solute carrier family 5 member 11)
- SLC5A12 (solute carrier family 5 member 12)
- SLC5A2 (solute carrier family 5 member 2)
- SLC5A3 (solute carrier family 5 member 3)
- SLC5A4 (solute carrier family 5 member 4)
- SLC5A5 (solute carrier family 5 member 5)
- SLC5A6 (solute carrier family 5 member 6)
- SLC5A8 (solute carrier family 5 member 8)
- SLC6A1 (solute carrier family 6 member 1)
- SLC6A11 (solute carrier family 6 member 11)
- SLC6A12 (solute carrier family 6 member 12)
- SLC6A13 (solute carrier family 6 member 13)
- SLC6A14 (solute carrier family 6 member 14)
- SLC6A15 (solute carrier family 6 member 15)
- SLC6A2 (solute carrier family 6 member 2)
- SLC6A3 (solute carrier family 6 member 3)
- SLC6A4 (solute carrier family 6 member 4)
- SLC6A5 (solute carrier family 6 member 5)
- SLC6A6 (solute carrier family 6 member 6)
- SLC6A7 (solute carrier family 6 member 7)
- SLC6A8 (solute carrier family 6 member 8)
- SLC6A9 (solute carrier family 6 member 9)
- SPNS1 (SPNS lysolipid transporter 1, lysophospholipid)
